Disease: microcephaly, epilepsy, and diabetes syndrome 1
Species: Caenorhabditis elegans
Database: Alliance of Genome Resources disease annotations
Description: A microcephaly, epilepsy, and diabetes syndrome that has material basis in homozygous or compound heterozygous mutation in the IER3IP1 gene on chromosome 18q21.
Identifier: DOID:0070830
Synonyms: IER3IP1-RELATED CONDITION; MEDS1
Parent terms: is a microcephaly, epilepsy, and diabetes syndrome
Evidence codes: IEA electronic annotation

Associated genes (1):
- W09G3.8 (Immediate early response 3-interacting protein 1): implicated via orthology, IEA based on IER3IP1 (Hsa)
